Organism: Homo sapiens
Source: Alliance of Genome Resources disease annotations
Evidence codes: IAGP association of genotype and phenotype; IDA direct assay; IEA electronic annotation; IEP expression pattern

Associated genes (4):
- PRKAR1A (protein kinase cAMP-dependent type I regulatory subunit alpha): implicated, IAGP PMID:12213893
- NR3C1 (nuclear receptor subfamily 3 group C member 1): implicated, IDA PMID:10356629
- AVPR1B (arginine vasopressin receptor 1B): marker, IEP PMID:23884782
- GABRA6 (gamma-aminobutyric acid type A receptor subunit alpha6): implicated via orthology, IEA based on Gabra6 (Rno)

Further genes annotated to more specific terms (20):
- ARMC5 (armadillo repeat containing 5)
- CLCN2 (chloride voltage-gated channel 2)
- KCNJ5 (potassium inwardly rectifying channel subfamily J member 5)
- KCNJ1 (potassium inwardly rectifying channel subfamily J member 1)
- CYBB (cytochrome b-245 beta chain)
- CLCNKB (chloride voltage-gated channel Kb)
- REN (renin)
- BSND (barttin CLCNK type accessory subunit beta)
- SLC12A1 (solute carrier family 12 member 1)
- MAGED2 (MAGE family member D2)
- HSD11B2 (hydroxysteroid 11-beta dehydrogenase 2)
- CACNA1H (calcium voltage-gated channel subunit alpha1 H)
- CYP11B1 (cytochrome P450 family 11 subfamily B member 1)
- CRH (corticotropin releasing hormone)
- DRD2 (dopamine receptor D2)
- KDM1A (lysine demethylase 1A)
- CYP11B2 (cytochrome P450 family 11 subfamily B member 2)
- SERPINA1 (serpin family A member 1)
- GNAS (GNAS complex locus)
- CLCNKA (chloride voltage-gated channel Ka)

Disease: adrenal gland hyperfunction
Excess production of ADRENAL CORTEX HORMONES such as ALDOSTERONE; HYDROCORTISONE; DEHYDROEPIANDROSTERONE; and/or ANDROSTENEDIONE. Hyperadrenal syndromes include CUSHING SYNDROME; HYPERALDOSTERONISM; and VIRILISM.
Identifier: DOID:3947
Synonyms: adrenocortical hyperfunction; Hyperadrenalism; Hyperadrenocorticism; hypercorticism; hypercortisolism
Parent terms: is a adrenal cortex disease
Child terms with annotated genes: apparent mineralocorticoid excess syndrome (1); primary hyperaldosteronism (20); Cushing Syndrome (2)
